FOXM1 (forkhead box M1)
Homo sapiens, ChEA3 tissue library, endocrine glands

Content: genes co-expressed with the factor in samples of this tissue

Co-expressed genes (300):
TACC3, TYMS, NYX, SKA3, MCM4, KRT81, MKI67, SLC7A5, ZIC2, BCO1, KIF18B, LY6K, NKX2-5, ANLN, ARHGAP11A, GBX2, MYBL2, ZNF488, PAX2, MGAT5B, ZWINT, NCAPH, TAS2R2, IRAK1, WNT10B,
CEP55, B4GALNT1, CTB-60B18.15, SHCBP1, SMC4, ACTL8, RP11-381E24.1, RP11-564D11.3, FOSL1, PLK1, UHRF1, KIF11, PAICS, CNN2P1, BTBD16, ELFN2, CDCA8, TPX2, HNF1B, RHBDL3, LMNB2, TCF19, DHFR, SLC17A3, KIFC1,
NCAPD2, WWTR1, TUBB4B, SAPCD2, ADAMTS3, SACK1D, COTL1, TUBA1C, NCEH1, LRRN4, TOP2A, ECT2, PRC1, ALX4, AC013444.1, TFDP1, SNX18P7, CCNA2, GPR45, POP1, PLEC, CDCA5, FANCI, WNT7B, GALNT14,
MCM6, RAD54B, FEN1, PKN3, RACGAP1, NCAPG, SMC2, RRAS2, CGB8, MYH16, NOLC1, RPS2P5, SLCO1B1, PARP1P1, PHF19, AC125634.1, GOLGA8UP, ESPL1, TM4SF18, TUBB, CCT3, CSE1L, CDCA7, CES1P2, KIF14,
RP11-356M20.1, ALPK2, RP5-903E17.2, KIF4A, CACYBP, LBR, HJURP, ABCA12, ANKRD33B, TM4SF19-DYNLT2B, S1PR5, KPNB1, PABPC1, MTFR2, KIF23, TIMELESS, TFAP2A, TMPO, KIF20A, RP11-125H8.1, GNRHR2P1, HSP90AA1, RIN1, CATSPERQ, JPT2,
GINS1, CNIH2, RP11-989E6.13, SERTAD4, STIP1, MCM2, NUP188, RP11-1166P10.1, CIP2A, GTSE1, RAD51AP1, ENO1, DNMT1, OTUB2, MSANTD3, DDX21, DHFRP1, PRR11, INCENP, DSCC1, HAVCR1, CENPF, METAP1, LMNB1, APOBEC3B,
LFNG, UBASH3B, PKM, H2AC3P, B3GALT5, FLNA, CDC45, TOMM40, AURKA, FBXO5, PTDSS1, MELK, NIBAN1, KCNMA1, NPM1, RP11-318K12.1, RP13-644M16.5, NEK2, RP11-805F19.4, PSRC1, CDCA2, CH17-296N19.1, OR1F1, FJX1, TLL2,
AC114776.1, RP11-49I11.3, CALB2, HSPA8, GUCA1C, PRKDC, RP11-40F6.1, UCK2, RGS20, MRTO4, H2AX, TEDC2, MAD2L1, MYBL1, LOXL2, CAD, PLK2, KRT85, KIF2C, POLQ, RRS1, HKDC1, POLR3G, CDKN2A, TONSL,
TRNP1, PLK4, TOR4A, PSMD2, RP11-101E3.5, BOP1, CCT2, MIS18A, ASPM, ERCC2, FIGNL1, AC005363.9, TTK, OR2AG2, ANP32B, RP13-685P2.7, AC006026.9, AC007325.3, AC023491.1, RRM2, LYAR, AC005077.14, TGS1, IKBIP, TSPY5P,
RAVER1, INTS8, AC243687.1, TPM3, CBX2, RAD21, ARL4C, SLCO1B3, IQGAP3, RP13-644M16.1, CIMIP2C, TTLL12, RP11-545J16.1, ARSL, IPO9, FOXF2, RP11-49I11.2, AC004069.1, CDCA4, MTDH, BTG4, CHRAC1, RP11-125O5.2, PTBP1, ERCC6L,
NUF2, CPNE7, BNIP3P11, SLC7A1, MCM3, TCP1, CENPM, CCT4, SRM, TPT1P5, RP11-424C20.2, RP11-573D15.1, NSD2, NECTIN1, TNFRSF11A, TERF1, PRIM1, NEK6, POLR1G, RP11-815J4.7, ARMC1, EIF5A, UGT2B7, C18orf54, RP11-411B10.8,
KIF15, POLE3, ROPN1L, RAD54L, IGSF23, IPO4, COLGALT1, GGH, ASAP1, E2F8, RP13-1032I1.10, BNC1, ADISSP, RAN, ORC1, WDR5, SPAG5, CHAF1A, CIT, HMMR, RP4-576H24.4, TRIM55, FAM81A, NUCLEOLIN, RP11-697E2.6
